Set: Positive Regulation of mRNA Processing (GO:0050685)
Species: Homo sapiens
Database: Enrichr library GO Biological Process 2026
Set type: genes annotated to a Gene Ontology biological process
Resource: http://www.geneontology.org/

Genes (17):
CDC73, CELF3, CELF4, CLNS1A, DAZAP1, DHX36, NCBP1, NCBP2, NUP98, PRDX6, PRMT5, RBMX, SNW1, STH, THRAP3, TRA2B, WDR77
